Organism: Mus musculus
Source: miEAA, GO Annotations indirect mature

microRNAs (1):
- mmu-miR-7b-5p

microRNA set: succinate dehydrogenase complex (ubiquinone) (GO:0045257)
